KYNU (Homo sapiens): relations recorded in curated interaction databases

KYNU interacts with ACAT2 (BioGRID) [PMID 35831314]; ACTA2 (BioGRID) [PMID 33961781]; ADK (BioGRID) [PMID 26344197]; ADSS2 (BioGRID) [PMID 22863883]; AGPAT1 (BioGRID) [PMID 33961781]; AGR2 (BioGRID) [PMID 30575818]; ASNS (BioGRID) [PMID 22939629]; ASS1 (BioGRID) [PMID 26344197]; BAG5 (BioGRID) [PMID 32850835]; BCCIP (BioGRID) [PMID 22863883]; BRD4 (BioGRID) [PMID 32416067]; C11orf58 (BioGRID) [PMID 22863883]; CASP6 (BioGRID) [PMID 35831314]; CCDC6 (BioGRID) [PMID 26496610]; CCT2 (BioGRID) [PMID 33961781]; CDC42 (BioGRID) [PMID 31478661]; CFL1 (BioGRID) [PMID 26344197]; CHORDC1 (BioGRID) [PMID 22863883]; CNDP2 (BioGRID) [PMID 22863883]; COIL (BioGRID) [PMID 22939629]; CS (BioGRID) [PMID 35831314]; CSE1L (BioGRID) [PMID 22863883]; CT55 (IntAct/BioGRID) [PMID 32296183]; CTBP2 (IntAct/BioGRID) [PMID 32296183]; DSTN (BioGRID) [PMID 26344197].
KYNU interacts with ETFA (BioGRID) [PMID 26344197]; FAM86C1P (IntAct/BioGRID) [PMID 32296183]; FH (BioGRID) [PMID 26344197]; FSCN1 (BioGRID) [PMID 31298480]; FUBP1 (BioGRID) [PMID 26344197]; GDA (BioGRID) [PMID 22863883]; GLRX (BioGRID) [PMID 26344197]; GNS (BioGRID) [PMID 22863883]; GSR (BioGRID) [PMID 22863883]; KHSRP (BioGRID) [PMID 26344197]; LDHA (BioGRID) [PMID 22863883]; LDHAL6B (BioGRID) [PMID 22863883]; LMO4 (IntAct/BioGRID) [PMID 32296183]; LYN (BioGRID) [PMID 23503679]; MCCD1 (IntAct/BioGRID) [PMID 32296183]; MEMO1 (BioGRID) [PMID 26344197]; MFSD4B (BioGRID) [PMID 33961781]; MVD (BioGRID) [PMID 22863883]; MYOZ3 (IntAct/BioGRID) [PMID 32296183]; NAGK (BioGRID) [PMID 22863883]; NDRG1 (BioGRID) [PMID 22863883]; NUP210 (BioGRID) [PMID 22939629]; NXF1 (BioGRID) [PMID 22658674]; OVCA2 (BioGRID) [PMID 35831314]; PALM2AKAP2 (BioGRID) [PMID 22939629].
KYNU interacts with PCM1 (BioGRID) [PMID 26496610]; PEPD (BioGRID) [PMID 22863883]; PIP4K2B (IntAct/BioGRID) [PMID 32296183]; PPIA (BioGRID) [PMID 26344197]; PPM1G (BioGRID) [PMID 22939629]; PPP4R3B (BioGRID) [PMID 22939629]; PSAT1 (BioGRID) [PMID 26344197]; PSME4 (BioGRID) [PMID 33961781]; RASSF3 (IntAct/BioGRID) [PMID 32296183]; RET (IntAct/BioGRID) [PMID 26496610]; RPS6KA1 (BioGRID) [PMID 22863883]; SEC23IP (BioGRID) [PMID 22939629]; SGTA (BioGRID) [PMID 22939629]; SIRT1 (BioGRID) [PMID 22939629]; SMARCD2 (BioGRID) [PMID 22939629]; SMS (BioGRID) [PMID 22863883, 22939629]; SPR (BioGRID) [PMID 26344197]; SSU72 (BioGRID) [PMID 22939629]; TPM3 (BioGRID) [PMID 22939629].